Organism: Homo sapiens
Source: DoRothEA, low-confidence levels D and E
Confidence scale: A (highest, curated) to E (lowest, predicted from motifs or co-expression)

Confidence E, positive mode of regulation (333):
EZH1, ACVR2B, DDX17, MTCH2, KLHDC1, IMMP2L, CRMP1, PEG3, HDAC5, DYNLT2B, CTC1, RUFY2, MLLT6, ARHGEF33, HEMK1, OPHN1, MPDZ, RIC3, FIGN, CCDC191, CCDC30, HSD17B1, USP40, TBCK, TDRD6,
PKNOX1, C5, CCDC154, FXR1, FAM161A, FAM149B1, ZNF585A, L3MBTL1, CNNM3, HOXB4, CPLANE1, TTLL7, ZNF891, ZNF347, NPHP1, CIBAR1, PCMTD2, PACS2, ZNF594, ARF1, TRMT10B, IFT80, GARNL3, WDR6, ZNF677,
APEX1, NINL, NBPF15, SUPT20H, NISCH, SP110, PCDHGA6, TRAF1, ZNF91, GABPB2, NPIPA1, SURF4, TBC1D17, ZNF211, ZNF540, OPN1SW, ZNF280D, ZNF83, ZNF135, CZIB, NPR2, CPAP, DCUN1D4, BRCA1, ILF2,
POGZ, RAB5C, ZNF638, YJEFN3, ZFP2, PLD6, PCID2, AHSA2P, CEP112, CALCOCO1, ZFP90, ZNF808, ZNF846, FEN1, TCEANC, KLKB1, ZNF546, C19orf44, INPP5B, ABI2, CFAP54, NSUN6, ZNF514, INVS, LRP2BP,
PTGR3, ZNF385C, DNASE1, TUBE1, R3HDM2, MLLT10, HACE1, PHC1, FAM227B, FBXL2, CEP44, IRF4, CAPRIN2, SULT1C4, RIMKLB, ZNF704, ECHDC2, HECTD4, MYH7B, MZF1, PIP4K2B, METAP1D, KAT2A, ELP2, CEP162,
TRPC1, STXBP4, ZNF737, CDC123, ZNF415, MORC3, CPO, ZFP28, C1QBP, FGFR1OP2, ARMCX1, INTS3, SPIN1, ZNF862, WDR27, ULK2, TJAP1, PPP1R3E, MPHOSPH8, PNISR, HECTD2, SMIM12, EIF2D, MED12, STX16,
ZNF793, AAAS, THBS3, ZNF528, HNRNPH3, RABL2A, SLC25A5, ADAMTS13, RAD52, PVRIG, CMYA5, ZNF181, SCAI, KANSL1L, ZC3H14, SMAD9, KIAA1328, ATM, OFD1, TTBK2, KRABD4, DZIP3, CFL1, ZSCAN18, FRA10AC1,
EIF5A, ARHGEF25, PLCG1, ENGASE, SLC39A7, ZBTB26, ZNF571, MPV17L2, CLDN18, ZSCAN26, ZBTB37, ATXN3, KAT6B, NACAD, DIP2A, PHF2, ING5, LRCH3, ZDHHC17, INTU, GPR135, ZNF610, ZFYVE21, ZNF549, LRRC37B,
SLC25A27, PRSS53, CBFA2T2, GKAP1, ZNF404, N4BP2L2, PRPF3, CUBN, ALMS1, ZBED8, GLIPR1L2, TMCO6, SLC13A4, ZMAT1, ATXN2, NEK9, ELMOD3, ZNF630, ZNF84, SLC31A1, CDAN1, EFCAB13, TARS3, JMJD7-PLA2G4B, ZNF780B,
PCDHGA7, IFT140, ZNF518A, LRRK2, ZNF248, PAN2, CFAP91, THAP9, ZNF512, ZBTB25, ZNF577, TUT4, PROX2, SPACA9, LRTOMT, CRYZL1, ZNF337, ZNF605, SSBP2, ABCA6, TRMT13, PCMTD1, AP2S1, CEP126, ZNF470,
HP1BP3, KIAA1614, TSNAXIP1, HEMK2, DCT, TIMM23, ZNF585B, GABBR1, GPR179, ZBTB1, ZNF768, SNRNP48, IGIP, ANKAR, ZNF140, KLF8, ZSCAN30, PCM1, ZNF493, DTX3, AIMP2, KCTD6, ZNF569, CTPS2, DMTF1,
NPC1L1, CEP164, LRRC37A3, TTLL3, ZBTB4, CEP290, SLC7A9, ARMCX2, ZNF285, NSD3, GANC, CCNA2, TUB, SPAG8, PSMC4, ZNF302, TTC14, TSPOAP1, RABL2B, ZNF615, ZNF667, SNRPB, TMEM8B, RNPC3, DPY19L2,
FAM228B, TIGD7, SPEF2, ZNF354C, CRELD1, ARPC2, ZNF182, PCDHGA1, ELP1, ZNF582, NUMA1, ZNF227, TBC1D19, BTBD8, ZNF527, ZNF382, KIF27, ATP6V0D1, UBN2, KCTD7, ZCWPW1, ZFP62, ATP6AP1L, ZNF568, ZNF776,
ZFP14, ZFHX2, ATF7, ZNF558, PSMB3, LYSMD1, PYROXD2, GPRASP3

Transcription factor: ZNF471 (zinc finger protein 471)
